Transcription factor: PHV (AT1G30490) (part 1 of 3)
Species: Arabidopsis thaliana
Database: AGRIS AtRegNet

DAP-seq targets, PMID 27203113 (7362):
AT4G26650, AT1G32045, AT2G02840, PUB9, OTP81, AT3G57157, AT2G06912, NIT3, AT3G32980, AT5G47130, AT5G57885, AT2G10465, AT2G21840, MRB1, SUB, MAP65-7, AT3G42712, AT1G79130, AT4G00290, ANNAT1, AT5G62900, AT2G07740, AT3G61290, COQ3, AT5G45085,
AT4G12432, AT1G67785, AT5G62360, AT1G67580, AT3G53820, PI4K GAMMA 7, GDPD3, AT1G06830, ACA.l, JAG, AT1G34046, AT2G46930, AT3G46260, AT2G17160, hemb2, AT5G44350, AT1G47980, AT1G23990, AT1G75620, HKT1, TCP4, NADP-ME2, AT2G40460, AT3G19895, AT2G04495,
SUVR5, SYN4, AT3G51950, AT3G52765, AT3G28580, AT1G51090, HAT3, IDD16, AT5G14850, AT2G42470, XCP2, AT5G05070, AT2G29679, ERF1, PUM11, AT4G04745, PUX3, AT5G06260, AT2G25312, AT1G80700, ckl4, AT3G44050, FDH, AT4G08038, SDS,
AT4G24880, AGL48, LOG8, CLL2, RAP74, AT2G11450, FLN2, AT5G57123, AT3G28955, AT2G09795, AT5G37900, IDL4, AT3G57810, AT4G09860, AT5G14370, AT3G50350, AT4G13266, WRKY13, MYBC1, REV3, AT1G04670, RABB1a, AT1G51200, AT1G73340, MYB74,
AT1G36100, AT5G35540, AT3G18840, RFO1, ATCSLA09, AT3G24465, AT3G13857, AT1G52565, AT3G46904, AT1G24068, AT3G44212, AT1G57580, MLP34, DEG16, AT5G54400, AT2G13115, BETA-TIP, MIR171b, AT4G31140, AT5G35605, AT1G30080, XTH29, AT3G53960, NRT1.5, AT3G50640,
AT5G25310, AT1G19086, AT2G11170, AGL91, AT5G05330, AT2G40480, AT2G05642, ERF15, PIP5K2, AT4G02800, AT3G43657, COPT1, AT1G43900, AT4G17080, AT3G27610, ABCG11, CLE11, ADF2, SCE1, ARFB1A, AT5G32613, KCS1, AT3G02160, AT5G06040, EPF2,
ARF17, ACS, SQP1, IPP1, AT5G44565, AT4G03810, AT1G02670, AT1G42300, AT3G42450, AT2G07791, STP1, AT5G40620, AT1G28002, AT5G25500, AT4G17453, AT1G75420, TPS10, AT5G29033, ARF14, AT1G27671, PGRL1B, AT3G24690, RIC4, AT5G61490, NUC,
HB-12, AT2G28200, AT4G39580, AT5G25940, AT1G56120, PROPEP6, AT5G28280, MYB122, AT1G22910, ATL4H, AT4G28160, AT2G18980, AT5G57070, RTFL1, SQE2, TRFL5, AT4G14650, DGAT3, AT4G15390, ML4, AT5G53940, AT1G52070, AT2G23520, AT4G08160, AT2G41710,
TMO6, AT3G04715, NPR1, AT5G19473, BRG2, AT5G06670, MIR397a, AT5G41900, AT1G53080, AT4G20040, UGT85A3, WPP3, MIZ1, AT2G39975, BCDH BETA1, AT1G56605, AT5G01230, AT2G30310, ADS2, CAD5, GID1A, AT2G05580, AT2G33760, AT1G74460, AT2G34740,
CNX3, AT2G11852, AT4G18850, AT1G08590, KCO3, TRM27, NAC095, AT1G47900, AT5G58150, CRK37, AT2G22482, AT2G03915, AT5G38197, AT2G15580, AT3G50560, AT1G43180, PUB39, SNF7.2, AT1G63920, AT1G63850, AT3G30730, AT4G27595, AT4G09690, AT1G74320, U1A,
AT5G63410, PID2, CESA6, AT4G16100, AT1G51645, AT1G12540, AT3G29781, AT5G19090, ATERDJ3A, TBL33, PYD4, THE1, DEL2, AT3G09310, MIR396b, AT1G01500, ARLA1B, AT1G65940, AT3G23160, AT1G49310, AT5G53030, MYB112, AT5G08650, PLL5, SRF2,
AT5G27220, AT4G14740, AT2G20050, ARI5, AT3G33058, AT1G31040, AT5G46150, AT5G10160, AT5G66658, AT1G53039, AT1G54200, AT3G29431, AG, AT2G11830, OPT2, AT2G28401, AT5G42232, FAB1D, AT2G40430, AT5G65040, BGAL8, AT5G25280, AT3G32305, AT5G51390, IMP4,
AT1G60680, AT2G10590, AT4G29240, AT3G15770, AT4G10220, AT2G13665, AT4G14060, AT4G31320, AT1G23000, ATM1, AT5G01881, AT4G02317, AT5G40320, AT4G07675, MSRB9, AT2G07880, TCP24, AT4G03811, AT5G47900, EDA2, NF-YB5, AT2G14300, RGF7, GPAT1, AT5G35200,
AT1G55390, AT1G74330, DDF1, PETC, emb2726, KNAT3, AT1G12530, ASL15, AT4G13450, AT1G70944, AT2G05820, ESE3, AT5G23870, AT3G45110, ATATH8, AT3G11450, FUT9, AT3G55720, DIS2, AT1G62070, GAUT14, NEK1, GNL2, AT1G42620, ERF-1,
TPS04, AT3G45252, RLP16, AT2G13463, XYL4, TPPJ, AT2G28510, AT1G05290, AT1G61353, AT5G67610, AT5G60670, AT5G41761, UMAMIT11, AT5G56452, GR-RBP1, AT3G23245, AT3G19790, AT2G43800, AT2G20400, AtNug2, AT5G26620, RABA1e, CLT2, AT3G62220, SNM1,
AT2G46670, AT5G64401, PSK1, AT5G66500, HTH, AT1G56460, AT5G67430, ANNAT4, PIRL6, UMAMIT12, AT1G74360, AT1G15090, AT5G54220, JMT, AT4G28920, GA20OX3, XRCC2, AT4G03660, WOX12, MYB2, AT1G48960, AT2G24880, eIFiso4G2, AT2G21420, AT4G01515,
TCP20, AT1G52700, AT4G03813, PUP3, AT1G24620, AT4G31680, AT4G00070, TGA4, KUP11, LAG1, AT2G15017, MYB46, LCR39, AT3G19850, TRM9, PIL5, RGLG4, AT2G39430, PTR1, XBAT32, AT5G47540, AT3G10980, sks12, AT3G43153, PRP4,
AT5G23700, AT1G20030, PPX2, AT4G36190, AT3G27950, AT5G28469, EXPA24, AT2G01600, AGL14, XND1, AT5G24870, AT4G17765, ERF14, AT1G53610, AT1G11370, AT1G06510, GUS1, AT5G54410, AILP1, AT3G50050, AT1G63835, AT2G12400, BRM, AT2G35859, AT1G22030,
BCA3, CLE12, AT4G35370, ANT, LCR69, CSY5, AT2G24791, KUP6, AT4G10290, AT3G16280, AT4G09644, MEE11, LBD9, AARE, AT3G61500, HSL1, STP11, AT5G28410, OFP13, AT1G63410, AT3G32387, AT5G49530, AT3G28950, IDL1, IAA2,
AT5G03445, AT3G61825, AT1G65481, OZF1, NAXT1, AT2G38240, TOM1, AT1G36485, AT4G27850, AT3G12710, AT4G26310, AT5G25290, ATBETAFRUCT4, AT1G10455, ADT5, ERF13, PVA12, TT12, APRR6, AT3G11870, GLU1, AT1G36200, AT3G51171, AT2G28140, AT1G48590,
AT3G44940, WRKY55, EXPA7, AT1G30470, SEP4, AT1G28323, AT5G11570, GDU5, AT3G45840, HXK1, GL2, AT1G01930, AT1G68920, MIR171c, AT4G34670, AT4G29770, RABH1d, AT1G52857, ATCAD4, RL6, AT1G36940, AT4G06525, AT3G62000, AT1G25300, AT3G17265,
AT3G23310, NUDT8, UKL5, AT2G15930, SWEET12, WRKY69, AT5G03310, Hop1, AT5G12323, AT5G51590, AT3G49744, AT5G49100, AT1G41755, AT1G66190, AT2G26690, AT1G35430, GLR3.6, AT4G04130, BME3, Cand3, RR22, AT1G48870, AT3G20620, AT3G03930, AT3G05460,
AT1G19420, PABN1, AT4G01920, CYP96A1, AT1G60580, AT4G26701, AT5G18260, AT1G22160, AT1G08890, PSRP3/1, AT3G56060, AT4G01703, AGL43, AT2G38180, AT3G62180, CW14, TINY2, AT2G28920, AT5G42720, AT3G47980, AT5G33270, ATK4, AT5G04267, ATRER1A, NAC005,
AT3G29034, AT1G71710, AT1G19600, AT5G46190, AT1G25886, IAA28, CNBT1, AT1G30455, CBSX5, SnRK1.3, AT1G74800, AT2G10030, RRG, AT1G09170, PnsB5, LACS1, AT1G45403, AT1G75600, TOPP8, AT5G03500, AT5G06270, PRP39, AT3G63320, AT4G32060, LHCB2.1,
AT3G13430, TAG1, SGT1B, TPS4, APL, AGP4, AT1G30845, ROC1, AT1G11670, MPB2C, AT2G24690, AT3G17675, AT5G35914, AT4G29276, AT1G49260, AT5G51910, DIR1, ACC1, AT1G71950, CSI1, AT3G49420, ZW2, AT1G32680, AT4G37860, AT2G40745,
FLC, AT2G36355, AT5G46070, AT3G13740, THAS1, AT5G18015, AT4G30020, AT5G35460, SRS7, AT4G00872, AT4G23440, NAC099, MIR393b, AL2, NF-YB12, AT3G59695, AT5G49040, AT4G08093, LDL2, AT2G06025, GLX1, AT1G13609, AT5G07225, AT5G24570, AT2G25870,
FUC1, AT2G36170, AT1G31245, YAB2, MIR394a, ARGAH1, AGP25, AT4G26600, AT4G18630, KAN, AT1G21140, AT5G41140, MUG1, AT5G26320, AT1G63220, AT1G76700, AT1G71700, KDR, GAD4, AT1G21010, ACX4, AT4G32340, SULTR3;1, AT1G33200, ASML2,
AT1G05280, EDA5, AT4G16830, AT2G33710, ASA2, AT1G37020, SADHU8-1, AT1G32250, AT5G53380, AT3G28400, AT2G45630, CHR11, AOX1D, AT1G17495, EER5, ATE2F2, LCR16, AT3G30345, KAI2, AT1G23330, BBX15, AT4G11020, AT3G01472, AT2G01175, AT3G55420,
BGLU28, AT4G20200, SIP1, AT5G46120, AT4G21445, ACS9, ATA27, AT1G36445, PPOX, AT5G12236, AT5G47160, AT4G16165, AT2G03100, AT4G39130, AT1G34392, CKX3, CEP2, EXO70A3, HDG11, AT4G08645, ATG2, GOS12, AT4G25400, AT1G52310, AT5G35690,
AT4G10815, PFA-DSP1, HEXO3, AT2G11600, AT3G50840, AT3G25680, AT1G14340, AT5G17910, AT5G28570, TET17, AT4G29440, NAC102, AT3G44175, AT4G06483, FMA, AT3G50665, AT3G22550, AT1G55045, PRT1, AT1G09645, AT2G41225, AT5G62110, LIS, YUC6, AT2G43860,
RR24, AT3G44140, ATMYC1, AT3G42190, APG12B, AT3G57000, CLC2, AT4G20860, AT5G44310, WRI4, AGL13, AT5G26617, AT5G66800, AT2G02830, AT5G35560, PLDALPHA2, CBL9, AT5G12360, CLO4, AT1G49360, AT1G12510, TOPP2, AT5G40340, AT5G62580, AT1G03020,
AT1G64355, HDG10, NPG1, TET14, SHN3, PSY1R, CER4, AT3G50720, AT4G01130, AtSec20, AT1G36060, XIK, LHCA2, AT1G14890, TT2, AT5G38680, LACS3, AT1G57777, AT1G43666, AT5G49840, MIR169d, ARG1, LAC10, AT2G01990, SKdZeta,
VATG3, AT3G19360, AT5G33285, ABCB9, AT4G15980, AT1G29060, AT3G17230, TOR, CRF3, AT4G24050, AT3G49142, AT3G29430, RMA1, AT2G16405, AT3G13670, AT2G29220, GA3OX1, AT3G11690, AT1G27200, AT2G39040, AT5G25102, AT3G50620, AT2G12720, AT5G61445, LHT1,
AT5G32450, LBA1, CIPK22, LOB, MDAR4, AT2G47340, AT5G03668, AT1G58010, AT2G16290, SRP2, AT5G26250, MYB57, AT1G51440, ALY1, AT1G49032, AT1G68200, LBD38, AT2G32240, MYB84, WIT2, AT1G61670, PRA1.G2, AT4G12140, AT1G54820, GPT1,
AT3G42970, TBL6, CSLB06, PHB, NAS4, CYP71B2, SERAT2;1, HDG2, AT2G25185, TPPF, MYB76, AT1G64385, SAG29, AT1G62530, AT3G27140, AT5G44830, AT3G43251, AT2G14500, AT4G19160, CYP705A9, AT5G03320, AT5G39200, AT3G30849, AT5G27530, AT3G57030,
NdhL, AT4G03530, MEE53, AT4G18380, VTC5, AZG1, AT3G19030, AT5G05140, AT4G12640, AT4G29580, DTX35, IPT7, AT1G76190, AT3G22555, ALATS, AFB2, AT2G41610, AT1G66900, RNS1, RR21, AT1G67340, AT2G23093, AT1G30660, AT5G57340, LCD,
APR1, SCRL23, EIN4, AT1G60130, EXO70D1, AT4G22214, WRKY15, AT4G38340, AT1G17030, AT1G29520, FPF1, AT3G07930, AT1G42230, SPPL2, AT1G44050, AT5G67290, AT5G42591, AT2G10020, AT3G16750, NRPB8B, ST4C, AT2G16110, AT5G63350, AT3G07510, AT2G32320,
AT2G20618, AT3G29033, SPDS2, AT2G14535, AT1G41855, PTAC2, BGLU15, AT1G32040, EXLA3, AT1G32420, AT2G28690, AT1G05930, ALF5, AT1G37603, CYP71B14, GLIP2, AT4G07790, AT1G30930, AT5G42420, AT3G54800, AT2G43490, UMAMIT47, AT2G25190, IDD11, SOL1,
AT5G27925, AT1G54905, CCP2, AT1G01840, BKI1, AT1G51860, AT1G24240, AT1G16210, LAX2, ADH1, AT4G02830, AT1G14190, AT3G32047, AT2G24761, AT3G13980, AT1G55365, AT3G05685, STY8, AT3G26561, AT5G03370, AT3G27090, AT2G34700, AT3G57490, AT3G52980, bHLH093,
AT4G13730, AT1G36078, CSLB04, LINC1, AT2G29780, ARF16, AT2G32280, FOP1, MSRB2, AT5G65240, AT3G42590, AT3G26390, AT1G80180, AT5G22590, AT5G65550, AT4G08094, AT1G54530, CYP706A1, AT5G03660, AT1G27580, TRM11, JAL34, AT5G54585, AT2G42300, AT4G00752,
AT2G36650, AT5G44265, AT3G27809, AT4G02090, AT1G47278, dNK, AT1G61890, RABC2A, AT1G67310, AT3G62200, FMO GS-OX1, AT2G35850, AT4G19980, AT1G52950, AT5G44572, AT5G34833, CM3, CVP2, AT3G58800, AT5G34849, AT2G34655, RTM3, AT1G42590, AT5G61240, AT2G13080,
AT5G10750, AT1G12672, AT3G32310, SRF6, AT5G43405, RKD3, AT5G60800, AT3G22350, XRI1, NRT2.6, PEN2, PKP-ALPHA, BRG3, AT5G38700, HAM2, AT5G46080, PUM15, PP2-B7, AT3G63240, AT3G05610, AT3G15111, IAA18, AT5G60710, AT4G18520, AT4G09731,
AT3G57160, LSMT-L, AT2G14900, IAA16, AGP18, AT2G36710, MBP2, RPL, MYB43, AT1G18170, SK16, AT5G42140, AT4G38060, EXPA12, SHOT1, AT4G34450, APY2, AT3G42980, AT5G16453, AT3G59110, AT4G36530, HB-8, LCR3, AT5G28560, AT5G05657,
CYP702A8, AT1G36980, AT1G16950, CHX3, AT5G50860, AT1G30690, AT1G28260, AT3G50710, AT4G40050, LUL1, AT5G23610, FH6, RALFL5, AT5G52160, MYB87, AT5G39245, AT2G22880, MYB12, AT5G09480, AT5G22930, DEG1, AT2G35290, AT1G70782, AT3G08505, AT5G61605,
AT4G12680, DEG3, LON4, AT-HF, EXPA9, AT1G77855, AT5G66816, WIN2, ADF1, XTH31, AT1G40083, AT5G66550, AT1G76600, AT1G74940, AT5G63087, RPF2, AT3G47400, SAC3A, PYD1, AT4G27652, AT3G24420, AT2G17960, AP3, SKS6, AT3G44718,
AT1G75880, VDAC2, AT5G35340, AT1G49952, JAZ3, cycp3;1, AT5G48700, AT2G03505, MYB55, MYB30, AT3G56590, AT5G03750, AT2G25560, AT2G25510, AT5G62280, AT1G35890, NIC3, AT5G58620, COB, BZO2H3, AT5G29031, AT1G20691, HAK5, AT1G73660, AT3G45093,
AT1G01800, AT2G33490, AT4G28940, AT2G41380, PME61, AT4G23870, AT5G44410, CALS1, AT3G03210, LBD11, NRPD2A, bZIP52, CUL2, BGLU44, AT1G62766, AAP7, AT5G45350, AT5G04730, AT2G42365, AT1G63295, AT3G23750, PAP2, PTAC12, AT4G08330, AT2G30990,
VFB2, AT2G41475, WRKY10, AT4G08120, AT1G76350, AT1G70885, RLP44, AT3G06070, TAC1, AT2G12650, AT2G37470, AT5G60130, AT3G03855, PSI-P, AT2G11240, AT5G45650, AT2G18530, BRX-LIKE3, AT4G35270, AT2G25260, AT1G79070, AT3G43540, AT3G02960, ORC5, AT1G43667,
TRY, YUC8, AT4G28780, BBX12, DD18, AT2G03972, UGT74D1, AT2G20320, AT1G42980, AT2G35765, AT5G56460, AT1G75370, AT4G34690, AT1G61180, AT1G51402, AT1G70380, AT5G28673, EIN3, AT3G54240, AT4G18870, AT5G50801, AT4G04270, AT5G28620, AT5G35965, AT1G65485,
DES-1-LIKE, AT5G44630, AT2G04930, NET4A, AT5G52055, AT5G24155, AT1G35190, AT4G33720, AT5G56610, HB20, LCR75, AT2G34340, AT1G47813, AT5G64180, AT1G56150, AT1G32280, AT2G17930, AT5G06125, AT4G38080, RTFL6, CYP82C4, DRNL, AT1G55660, AT2G14710, SHH1,
AT3G30834, AT4G10910, SCL1, OLEO4, SAP, AT1G65295, AT5G53110, MIR395d, AT5G46200, AT2G34585, AT1G13970, FBS3, AT5G08505, AT5G66815, AT1G50980, AT5G66260, AT5G42640, FRO1, AT5G11910, TPS8, AT3G26720, AT1G73580, AT5G17580, ACR1, AT5G08440,
AT2G16810, WIP4, AT1G23100, AT5G09463, KING1, PAP19, AT2G26500, AT5G61290, AT1G50954, AT3G22968, ABCB1, AT3G33528, AT5G10190, DAG2, AT1G18900, BGLU27, AT1G21070, AT2G28315, AT5G39390, EXPA25, TAS1B, SWEET7, AT5G20130, AT3G60690, AT1G20135,
AT3G29830, AT4G05470, RRTF1, AT2G12905, AT4G16230, AT1G26710, AT2G39420, AT4G03010, CYP71B7, SOS3, AT1G70720, AT1G35820, AT4G24110, ENODL21, ABCI15, PP2-A14, AT5G11000, CYP79A2, RGE1, AT5G32345, AT3G30187, AT5G55150, CYP86A7, TPS02, GH9B1,
ACT12, KRP2, AT2G04770, AT5G64550, AT3G04920, AT5G37200, ACBP1, UGD1, AT5G43455, AT1G14960, AT4G32860, GIF3, AT1G50650, SULTR3;2, AT2G27830, AT5G23490, AT1G19060, AT3G42806, CHIA, RH39, RXF12, AT5G28200, AT5G57625, AT3G04350, TPPH,
CYP81D7, AT1G73600, AT2G15000, AT1G21973, AT2G06240, TRM17, LBD31, AT1G47946, AT5G22700, AT2G24080, NAF1, AT4G09870, AT3G21600, MYB54, AT2G12330, SWEET13, MYB113, AT3G16851, AT3G33055, EICBP.B, AT1G67105, LTPG2, AT1G21326, AT5G22310, AT4G09190,
AT2G28940, AT4G18820, AT5G37478, AT4G11940, AT3G49162, AT5G43410, AT2G44070, AT1G35663, AT2G13710, AT3G16555, AT2G40802, XTH9, AT1G50740, AT5G01260, SDE3, AGP31, WRKY49, AT1G24062, AT4G07944, AT5G44345, AT1G03150, AT2G43150, AT2G19180, AT2G44820, LCR7,
BST1, HDT4, AT4G02005, AT3G51057, AT1G20180, FQR1, AT3G29690, SWEET2, AT1G76965, AT5G53590, AT1G79210, AGP16, KAN3, AT3G47342, AT5G61345, VPS60.2, AT5G08360, PHI-1, AT1G31550, AT5G48110, TOE2, WRKY38, AT4G15460, AT1G26815, DABB1,
AT1G56480, AT2G18680, AT3G50380, MYB90, AT5G32540, AT3G29768, FTIP1, AT5G52882, AT1G09390, AT2G10230, AT1G29950, AT1G31355, AT2G39980, AT1G62225, AT3G62510, AT1G59660, BSU1, AT5G10990, AT1G53190, SAG20, AT4G09649, NHX4, AT5G50805, NSH5, scpl44,
AT3G01490, AT3G61980, AT1G11170, AT1G34300, AT1G48970, VIP4, AT4G12690, TPPG, AT3G16600, AT5G12930, AT4G04630, IDD5, AT1G27660, AT5G52050, LBD1, AT5G48465, AT5G50830, AT5G51950, AT3G31904, AT5G62970, AT4G10865, AT3G42791, TBL14, AT5G64160, AT4G19220,
AT1G79080, MSRB4, AT4G10390, AT5G33420, AT3G44870, AT3G42727, FRO8, AT5G52650, AT4G11450, AT3G30790, PTF1, PRP3, AT5G11940, AT5G13610, CYP702A3, AT3G45190, AT1G16635, UGT88A1, AT1G55550, AT4G08039, AT3G30250, AT3G50695, AT2G36040, AT4G14120, AT3G49810,
MYB49, AT3G61962, PUCHI, AT3G27640, AT3G26130, AGO1, AT4G09810, AT1G42430, GILT, SUN2, TRM21, BAM3, FUS9, NIP5;1, AT5G65590, RECQ4B, AT2G39710, AT1G54980, DGL, AT5G15510, AT5G30545, AT3G25080, KCS3, RNR1, AT1G04445,
AT5G49120, AT1G12250, NF-YC8, OWL1, AT4G26820, AT3G43654, ABR1, CLV1, AT1G36510, UGT84B2, HCF106, EXLA1, HSFB3, AT2G06540, AT5G32690, AT2G07042, AT2G04360, AT1G53440, AT4G34540, LURP1, AT4G37553, GATL3, HB-7, LUL2, CPFTSY,
AT4G30760, AT1G63530, TBL27, AT1G63950, AT5G28996, AT5G23665, SAG101, AT5G67350, NPY5, AT5G15000, AT2G05320, AT4G32560, TOM20-4, AT1G75760, AT3G05155, AT5G45605, EDA34, PIP2B, AT2G03940, AT3G12470, PROT2, AT4G32820, AT4G19110, AT2G22890, AT5G14940,
AT4G16190, AT1G31319, AT1G25370, AT4G01330, AT5G12190, AT3G44700, AT3G03280, AT5G55350, AT3G61790, AT2G34123, UBP23, AFH1, AT1G11710, AT5G19015, TPS03, GA2OX7, AT1G51330, RUXF, AT3G62270, AT3G55940, AT4G39760, AT5G13200, AT5G43175, AT3G23540, AT2G21300,
AT3G57590, AT5G11130, AT4G24130, SULTR3;5, AT2G41060, WR3, CXE16, ABI5, RAP2.2, AT2G46787, AT1G63430, STI, CYP707A3, BSMT1, AT1G52780, GGPS3, EXPB1, GLP5, GFAT, COL5, ABCB4, AT2G28490, IDA, GSTU6, PEP7,
DIS1, WRKY29, AT3G25715, AFP3, AT2G03500, AT5G34840, AT3G45700, AT2G37440, AAP3, AT1G35900, RMI1, ALDH11A3, AT5G17080, AT1G20970, AT1G55525, AT5G61670, AT4G14350, AT4G02320, AT1G61255, AT1G28510, AT1G49730, FdC2, AT4G32870, TOM20-3, AT4G29270,
AT1G61920, AT1G50970, AT2G38500, AT2G17295, AT5G32037, ELF5, AT3G39935, AT5G15120, IGMT1, AT3G43900, AT4G05270, HRD, AT3G45525, AT3G31990, THA1, WRKY67, AT1G64195, AT4G09625, AT4G16140, AT2G24530, GPDHp, AT1G41820, AT4G28080, ZFP1, KAPP,
AT4G22000, AT5G22160, AT2G38905, AT1G61667, RCD1, AT1G42700, NAC105, PTP1, sks11, PAB5, FUT4, SKP2B, AT5G35930, MYB29, AT5G25615, AT5G35111, ChiC, AT5G41350, AT2G06400, RIP3, AT5G22792, AT1G36110, AT4G04693, CDF3, AT5G53135,
AT1G47435, AT4G08956, MUG7, AT5G09670, AT5G53900, YUC5, SPT, SLAH4, AT5G52760, TAF11, AT2G28507, AT2G46890, CA2, AT1G74490, AT3G61610, AT1G23510, AT1G78470, GLDP1, AT4G35320, WRKY39, GSTU26, CML43, FRS10, PIL2, AT4G14251,
AT3G07010, PUM4, AT1G14940, CYCD3;2, AT4G12135, ABCC2, AT4G06572, AT4G13968, BPS1, AT1G10095, HB40, AT1G37030, GLUR2, AT3G26050, AT3G27400, AT2G10000, SHM2, HIR1, AT1G28600, AT4G25672, SGR5, AIRP2, AT1G72240, AT2G03860, AT3G45630,
AT2G07620, RALFL30, DCF, AT1G61260, AT1G32049, TIM17-3, AT5G56900, AT5G11970, AT3G43832, AtPOT1a, AT1G09510, AT3G59180, CHAL, AT1G30757, AT1G20300, AT5G36223, MES1, AT5G12900, PAP10, MEE13, CER2, emb1381, AT1G26730, AT5G38810, AT4G04590,
ABIL3, NTT, ZIP3, AT3G59230, RABC2b, PBP1, LCR, RTFL8, HB-3, RABH1a, AT1G17970, LCR46, AT1G08125, AT1G11690, AT5G16450, NAI1, AT5G20670, AT3G46700, DOF6, AT1G12630, AT3G07200, DUF 10, AT1G30030, RIN13, AT3G62630,
AT5G52530, AT3G09960, RPL15, AT5G10420, AT5G53650, SCRL5, ARPN, AT3G23060, RUP2, AT5G40810, ZPR2, MRU1, AT2G35220, AT3G24450, AT5G06050, AT2G31490, HP6, AT3G44117, AT2G07160, AT3G42542, AT5G28090, HVA22C, AT3G04050, AT5G59660, CP31B,
YUC9, AT5G36297, AT4G12100, AT5G19175, AT5G24220, PP2-A3, AT1G60060, AT3G50160, UBC23, ROPGEF10, TCP14, AT5G40310, AT5G29560, AT1G37160, AT3G07400, AT5G52150, WOX2, RABA5d, AAP5, AT1G73170, ABCC13, GASA1, AT1G62975, AT4G11700, AT5G38500,
OFP6, MCT2, RLP55, GONST3, SIK1, AT4G37250, AT5G23180, AT5G46720, CIP111, PDF1.3, GPS1, CPSF160, AT1G70970, AT5G50460, ATS, EXPB2, AT1G30190, AT2G36560, AT2G04033, TPPE, AT1G30130, AUF2, AT4G06632, AT5G39380, UCN,
AT1G61795, AT1G31310, CCR2, AT4G30990, GATA20, LDL1, AT1G30020, AT2G43880, GNA1, AT1G33780, NAC007, MRN1, MUB2, ABCF1, AT1G33790, TBL45, AT4G16200, TRM26, AT2G19806, AT2G23920, AT5G59080, AT2G30690, AT1G22190, AT5G42645, AT2G22795,
ARI6, ESK1, AT5G49760, AT5G14840, tny, AGL95, CRF1, AT3G27425, AT1G69760, AT5G14700, AT4G09950, ATSPO11-1, BPEp, AT3G49210, AT1G34100, LOG7, AT4G14920, AT1G70209, AT3G50520, CRTISO, AT1G32190, SAG21, WNK3, AT5G38100, AT1G54955,
AT3G20350, cpHsc70-2, LCR50, AT5G19680, PDE340, DI21, AT2G05750, AT3G09930, AT5G37910, SGA2, AT4G04760, ALB3, AT1G67645, AT2G29605, AT2G32020, CZF1, AT4G09440, EIF2, AT1G27110, AT5G47180, AT1G45010, AT3G49140, AT4G10200, AT4G12917, CYTOSLEEPER,
AT2G05150, AT5G07315, AT1G77650, AT5G11325, AT4G17810, KNAT2, AT3G57460, ICL, AT1G35360, AT3G44810, LBD14, NTL8, AT4G22800, ATERDJ2A, COAD, AT1G22230, BAG1, AT4G07736, AT2G05310, AT3G24068, WRKY54, AT1G56220, ALDH2B4, FOLB2, PTAC16,
AUX1, AT2G28540, SSL1, AT4G16748, AT5G10890, AT5G15910, AT5G61140, ICE1, ZIP1, AT4G15053, AT3G15720, LEP, UAH, AT4G06646, AT3G55870, WRKY48, AT2G19060, AT3G22100, UGT74F2, NAC038, AT1G55360, BLH4, RTV1, CYP71B20, AT1G66440,
CYSA, AT2G16015, AT5G44500, AT2G11180, AT2G26695, AT5G33100, AT1G69485, AT5G61970, ATL8, GPX8, AT3G29572, ASD2, NPQ7, HAP8, Tic20-IV, RKF1, TCP12, AT5G40690, AT1G16740, IDD4, DND1, KCO6, AT2G30700, AT5G02520, OPT9,
XBAT35, AT3G30690, AT-HSFA5, AT3G10590, AT5G52450, TBL28, RLK1, AT1G61840, AT2G11640, AT1G23201, AT3G09160, UMAMIT26, AT4G36210, AT1G70770, BUD2, AT1G27030, MIR858a, QWRF3, CSTF77, AT5G25800, AT1G62790, AT1G23960, AGP21, AT4G10530, ENT6,
ARPC1A, AT4G35940, AT4G10150, AT1G37010, AT1G77520, AT4G06568, AT3G42714, AT1G64330, NADK3, AT1G36740, AT3G13820, AT2G31218, AT2G11440, AT4G06730, AT2G07100, ML1, GDU3, AT3G46770, AT2G23720, AT1G66475, AT3G31312, AT3G18779, AT3G29070, AT1G21695, UBP18,
PYL12, GLR2.7, EXPA10, P5CS2, AT5G65400, AT3G42478, AT5G38005, D27, GT18, AAE16, AT2G06750, AT5G17600, MYB0, AT3G51940, LCR63, YLS7, AT1G26940, YUC7, AT2G06822, AT1G12990, AT2G17043, GH9B18, AT3G30170, SAM-2, MOS11,
MYB85, AT5G23100, AT5G65166, AT5G19420, SPT16, FT, AT1G62230, 5PTase12, AT3G23090, AT2G40008, GYRB3, AT4G28162, AT5G07215, AT2G12340, RALFL20, AT1G27280, AT2G47670, AT1G16800, AT5G04160, GA2, AT3G04732, AT4G15140, AT5G25240, AT3G27968, CYP706A4,
AT5G38760, AT5G46910, BSK1, AT5G20885, AT1G75210, AT2G36053, AT2G01970, AT2G43445, AT3G15450, AT1G44094, IBS1, AT2G27160, RKD4, TASIR-ARF, AT5G55650, AT5G26640, AT4G34800, AT4G24950, AT5G17000, AT1G06990, AT3G56410, MYB58, AT3G32040, AT5G28285, RHD1,
AT5G53570, AT5G43100, AT5G57790, bHLH104, AT3G19508, AT4G23720, AT1G68570, FUS3, AT1G60110, AT4G22560, NAC101, AT1G47565, FLA12, AT1G52140, AT1G69900, VHA-A2, AT1G30170, AT5G06630, AT3G45275, AT1G78476, LRL1, AT1G33440, AT1G05270, AT4G16150, JOSL,
SYTD, AMT1;5, AT2G24040, AT1G33607, AT3G03826, NPGR1, SCPL34, MIR823, AT3G14820, AT4G36750, BBD1, NET1C, XTH30, AT5G50450, AT3G10900, AT2G04820, AT4G02660, AT4G09987, AT4G32375, HWI1, AT3G24490, NAGS1, GONST1, AT4G01960, AT2G38370,
AT1G36960, AT1G23910, AT1G47340, AT3G28660, AT1G70250, CPK16, AT3G15870, AT1G27530, AT1G23724, RHA3B, AT4G07862, AT3G16590, CYP705A24, VSR1, AT1G55210, AT1G21400, AT2G06160, PCN, AT4G19112, AT3G04545, CHR18, AT5G07570, AT2G44600, AT2G18210, RWA1,
CRK4, ZIP5, AT3G16940, CNGC14, AT1G24480, AT3G54000, RHA1A, AT5G52280, AT2G14450, AT1G44000, AT1G27750, ATMAP65-6, AT3G50730, NRT1.1, AT5G32975, AT2G33830, AT1G57730, AT1G65250, CYP90D1, AT5G10340, LCR37, AT1G37038, AT2G04580, AT5G25170, NAC066,
CYP705A1, AT1G79010, AT3G18282, AT3G24750, AT5G38020, AT4G16400, AT4G15056, ERD2, BGLU47, AT4G34780, AT3G18280, GGH2, AT5G35076, DL1E, AT1G02070, AT1G23670, AT5G52067, PDLP8, AT4G18570, AT5G05910, AT1G76050, CYP38, AT1G76240, PRMT6, AT4G13840,
GEM, AT3G32966, AT4G10470, POP1, AT4G31960, AT3G21805, AT1G21990, AUD1, ACR7, AT4G03723, AT2G35480, AT1G30070, CKL6, AT2G02440, LAZ5, AT5G07640, AT2G07460, ZFP6, AT5G01712, AT2G35200, SK 11, AT5G57200, ABCC9, AT5G24480, AT5G18370,
LCR81, AT1G32172, LAX1, AtS40-3, PWD, SCPL13, AT2G19890, MIR391, AT4G39170, AT4G04980, AT2G24160, GPT2, NAC074, UTR3, AT1G69680, RAP2.9, AT5G14480, IBR1, AT5G16520, AT3G27210, MLO2, AT4G28690, CUC3, AT5G24450, AT1G22065,
AT3G21690, AT2G30020, AT5G41720, AT5G35331, IPT9, AT1G04295, BGLU40, AT1G12330, AT2G11651, FD, AT5G04250, AT3G30570, AT5G28937, LCR17, NRPD1B, AT5G27860, AT4G01245, AT3G49300, KAN2, AT2G01810, AT1G35330, XTH32, ERL1, AT1G43030, AT3G42280,
ROC5, AT1G69350, AT3G17830, AT4G17280, G6PD5, ACA2, AT4G34320, BRD4, AT1G68360, DUO3, AT2G28660, AT1G72510, AT1G64620, AT4G17440, CHL-CPN10, AFP1, AT1G78880, AT3G23420, AT5G48830, AT3G29560, AT4G30460, AT5G18430, AT1G33290, AT2G30120, PIP2;5,
RTFL19, AT5G57700, AT2G21520, AT2G18540, KUP10, AT1G47370, AT1G23230, AT5G52420, AT2G33780, DAZ2, PP2-A13, AT2G14060, POK2, AT3G22810, AT1G35640, AT3G10820, AT3G30685, CYP707A1, AT5G41710, AT5G48370, AT5G50010, NUB, AT3G43230, WAT1, AT5G38650,
SVL2, AT5G17700, AT2G41730, CAM8, AT2G36090, AT1G32670, AT1G10490, AT5G02420, AT1G35760, AT1G58020, AT5G54530, AT3G62330, AT2G39782, TRM82, AT2G40120, AT2G38090, AT5G38870, DRIP1, AGP1, AT1G41870, LOV1, AT3G25840, EIF3C, MC4, AT4G39720,
ABCG1, AT1G54095, FBR12, SEP2, PME44, AT5G40460, RBL1, AT1G77330, AT3G32195, AT4G25680, BGAL12, AT3G30763, UBP15, DPA4, AT2G15340, AT4G16447, PHB3, PCS1, AT4G00940, AT2G01480, CYCA3;4, U2B'', UCNL, NDA2, AT4G04423,
BGAL5, AT5G60060, AT1G65920, CYP707A2, PCR11, AT1G69570, TLP5, DMR6, RPS18C, AT1G51030, AT1G63980, AT2G41890, AT3G31430, AT5G57345, AT1G25320, AT4G17505, AT3G10120, AT5G24510, WOX4, XPB1, AT1G55690, AT1G30580, AT3G43820, TET3, bZIP58
